# spondyloepiphyseal dysplasia, Stanescu type

Organism: Homo sapiens
Source: GenCC gene-disease validity submissions

Genes (1):
- COL2A1 (collagen type II alpha 1 chain): supportive (autosomal dominant, Orphanet) PMID:26183434

Identifier: MONDO:0014701
